Gene set: retinal cone cell differentiation
Species: Danio rerio
Database: FishEnrichr library Phenotype GeneRIF
Set type: genes linked to the term through PubMed papers that mention both

Genes (12):
- gatd3l (glutamine amidotransferase class 1 domain containing 3, like)
- gdf6a (growth differentiation factor 6a)
- insm1a (INSM transcriptional repressor 1a)
- med12 (mediator complex subunit 12)
- npas4l (neuronal PAS domain protein 4 like)
- opn1lw1 (opsin 1 (cone pigments), long-wave-sensitive, 1)
- opn1lw2 (opsin 1 (cone pigments), long-wave-sensitive, 2)
- rarab (retinoic acid receptor, alpha b)
- rxrga (retinoid x receptor, gamma a)
- stat3 (signal transducer and activator of transcription 3 (acute-phase response factor))
- tbx2b (T-box transcription factor 2b)
- thrb (thyroid hormone receptor beta)
